GATA3 (GATA binding protein 3) (part 3 of 9)
Homo sapiens, GTRD 20.06

Method: at least one ChIP-seq meta-cluster of the factor in the promoter, -1000 to +100 bp from the transcription start site

Bound genes, continued:
BTG1, DSTYK, CBLB, MIR1288, UNC13D, BNIP3P11, SCAANT1, DSCAM-AS1, MTERF2, ENSG00000266441, MX2, ENSG00000223473, GMDS, MYNN, ATP5MJ, ENSG00000241456, DISC1-IT1, FSD1L, AL035409.1, HOPX, ARHGEF4, BICD2, DUS2, ENSG00000227195, LRRC56,
HTR3B, IGFN1, TRIM27, GABBR2, VN1R90P, MTF1, ENSG00000254553, RUVBL1, RPL29P34, ARMC10, RNU6-1, PREP, AC006159.2, TRAJ27, PHF1, C12orf74, RPS6KA2, GSPT2, ENSG00000237004, KCTD10, TRAV5, FAM178B, RNU6-431P, ENSG00000245904, MIR3621,
AC007463.1, AL356580.1, ENSG00000270413, CNGB1, AC126178.1, MAPKAPK5-AS1, ENSG00000267332, DCAF16, DARS2, RPH3A, DNAJB14, JUP, ENSG00000233547, DCTN6-DT, FES, ENSG00000255471, ZNF84-DT, ZNF33A, ZNF133, CDH18, ANGEL2, SNORD113-1, ENSG00000257303, ADNP2, ENSG00000224436,
ENSG00000213061, SFI1, SPCS3-AS1, ASB16-AS1, ENSG00000249985, CUEDC2, VPS33A, MIR4510, AC096540.1, DMRTC2, MIPOL1, P2RY10, BRCC3, ENSG00000232065, ENSG00000259288, RNU6-952P, DPYD-AS1, CBY1, HDDC2, DCAF15, SCLT1, ENSG00000273623, ENSG00000268510, TNFRSF21, RNF144B,
QRICH1, STK10, ENSG00000250346, CTBP1-DT, SSBP2, RASSF4, ENSG00000230322, AHRR, ENSG00000257512, ATP6V0E2-AS1, ENSG00000229766, ENSG00000270690, RPS25P7, SORCS1, ZBTB42, CLP1, ENSG00000280068, THBS2, BMPR1A, NUP93-DT, QPCTL, KIAA0319L, FAM131B-AS2, RNU6-601P, USP22,
AL122034.1, RN7SL668P, SLC25A32, LRRC1, ENSG00000279827, DTNB, ENSG00000229437, ABHD4, MYO5B, AC008268.1, FASTKD2, SOCS6, AL352984.1, BMP2K, SDR39U1, LINC02609, TP53I11, AC007389.5, SPSB4, SLC16A11, EPSTI1, P3R3URF-PIK3R3, ENSG00000272562, ENSG00000271315, LOC124906209,
KAT6A, MOB3C, CSF2RB, CLN3, ENSG00000249216, BTN3A3, CD101, CDH24, CHCT1, TAF1A, FXYD6-AS1, RPH3AL-AS1, MEX3B, ENSG00000249423, ENSG00000244627, ENSG00000258941, POLR1HASP, EDN1, RAB5B, PRKAA1, ATP6V0D1-DT, STK33, LINC02015, AC117394.2, NTM,
HLA-DMA, RCAN1, FAM20B, ATXN1, GNPDA1, ENSG00000253133, NPNT, ENSG00000271119, RPS15AP23, MEX3C, ATP2A1, TMEM9B, POMGNT1, DDX10, GNA14-AS1, TRIM47, AC068987.3, RN7SL832P, ZNF430, TNNT2, OSBPL9, ADAMTS7P3, ENSG00000248846, TNFSF13, SRA1,
AC022903.1, LINC01348, ZSCAN32, SEPTIN11, SDSL, C1RL, FTCD, VPS52, TINAG, BUB1B, PHPT1, RFC5, ENSG00000277653, ADAM15, ATL1, AAMDC, FCAMR, TRIM23, AMIGO1, EEF1A2, PARM1, NPW, HSH2D, PPP1R13B-DT, ENSG00000266155,
WWP2, ST7L, CECR3, SLX4IP, SNRNP35, RAB28, APC, NDST4, CHRNA1, GUCY1B1, LGALS2, NUFIP1, TMEM254, TNFRSF1A, MMP20, SEMA6D, NFATC2, AC109464.2, ENSG00000261039, RNASE4, TM7SF2, SNORD25, NAA60, CSF1, RHNO1,
TRGV10, TGM1, HAX1, LOXL3, ENSG00000279641, ENSG00000231196, RNA5SP511, H2AZ1, LINC00907, ENSG00000280107, ZFP69, TOR4A, AC139530.1, REXO5, PLEKHA8P1, LRRC58, GABARAPL2, ADAMTS7P4, C19orf25, AL135902.2, VTA1, PACSIN3, AC087521.3, NFKBIE, CCT6P3,
PRKAR2A, RNU6-1309P, LINC00921, ERMN, PBK, ENSG00000260328, KCNJ8, HOXB7, PHF20L1, HIC2, ENSG00000261226, NFE4, TMEM38BP1, LIPF, ZNF91, AP001619.1, RPL6P32, ZNF326, ZIC3, HAL, ENSG00000269678, SCAF8, CHUK, ARL4D, ABCD3,
CRLS1, AC017048.3, JPH2, SAFB, LOC124904434, PPIC, TPSP2, SERPINB1, ENSG00000237141, LINC01270, HDAC10, LMTK3, NR2F2, SIAH1, NFE2, GAN, LRRC23, ENSG00000270491, NRG4, MROH6, H3-3A, CAPN15, RPL17P5, AC034102.3, ENSG00000276418,
ZNF653, ENSG00000283201, LINC03062, AC093732.2, USP43, RRAS2, TRAJ51, ADAM10, RNU6-910P, FAR2, RSBN1, ENSG00000227454, METTL4, GOLGA4, AC024614.2, AJUBA, CCDC141, FLJ13224, HARS1, RPS5P5, CBLL1-AS1, SUN3, SEM1, AC073655.2, ENSG00000225928,
DNAJB12, PPP1CA, SNTG1, ENSG00000176124, LSM1, ENSG00000271064, RLIG1, GNAZ, REEP4, LOC101929408, AL592146.1, CUEDC1, SERHL, NAGK, TRBD1, TMEM91, ENSG00000228750, ENSG00000256630, NETO1, ENSG00000238108, IDE, XPC, PRR5, BABAM1, TPTEP1,
ZNF276-AS1, ASNS, ENSG00000182109, LOC105375753, MIR454, RNVU1-15, LRTM1, AC072062.1, ENSG00000256030, PTPN1, HOOK2, GPR132, TOX-DT, LOC730338, ECRG4, CTSF, RIOK2, SUGT1, FAAP24, LINC01572, ALOX12B, NUTF2, NAF1, ENSG00000225675, AC125603.4,
MS4A5, TBCD, SNX11, DUT, ENSG00000281657, WIPI2, KCTD8, VEGFB, FGL1, IKBKG, RBM4, RN7SL531P, CHMP2A, DMWD, HHIP-AS1, CRTC1, FAM151B-DT, LOC101930276, TENT2, METTL8, GIP, PDP2, AC069209.1, MIR3153, PLCB2,
ENSG00000222604, GGCTP1, ATCAY, ENSG00000279878, RPL13AP21, ARNT2, AL603832.1, FMO5, TRDMT1, ENSG00000264538, KRT18P57, SLC27A5, NR1D1, CAPN6, ENSG00000260338, KRT34, LINC01028, NOB1, AL049552.1, UBA2, IFI27L1, FAM111B, FAM8A1, SCP2, SLC16A13,
NPLOC4, ENSG00000256632, TOX4, MIR1261, ZNFX1, ZNF793, MICOS13, LINC01484, OXNAD1, GRIN2B, CAPN14, APMAP, PPP2R1B, UNC5B, DGKE, ENSG00000274259, MIR1915HG, RNF169, NDFIP2, ACTN4, COX14, MEMO1P4, ENSG00000229747, DUSP4, EHBP1,
ENSG00000279691, ENSG00000279378, IMMP1L, BTNL2, LOC101927093, ENSG00000263798, ZBTB21, GCFC2, ABHD17A, RHOG, APOBEC3D, ATP6V1C1, RNU7-27P, EIF2S1, LINC02112, ANKRD28, NCBP2, MIR378D2HG, TCEAL1, AC092653.1, GARS1, LRIF1, RGS1, LINC01914, FAN1,
NT5DC1, B4GALT3, ARRDC3-AS1, ENSG00000280283, LOC105375303, LOC124902923, ERCC6L2-AS1, TMCO1, ENSG00000273272, ANKRD27, ZC3H18, PRKCD, APOC3, GPR107, PCAT7, ENSG00000262294, ATL2, VGLL4, MATK, AC005703.1, GTF2A2, DEDD2, ENSG00000260101, CSRP1, PLEKHO2,
MYRFL, ENSG00000270748, USP6NL-AS1, VPS29, ZMAT1, STIM1, LOC105372165, SEPHS1, BMAL2, LEF1-AS1, ENSG00000269968, RTN3, EVA1A, EDNRB, BRIP1, LOC105370777, CCDC69, WEE2P1, IFI6, RGL3, LINC02243, ENSG00000272896, ESAM, DNMT1, BIN3,
ENSG00000227179, LOC389602, AC019118.2, LOC124900532, AARS1, HSPA8P3, TBC1D10A, HIKESHI, RNU6-89P, ENSG00000259702, ZNF70, LOC124905293, FMO4, AC008738.5, PGP, AL050403.2, RPL37, LOC100652758, AC125494.1, AC091730.1, MPND, ENSG00000249209, LHFPL4, ENSG00000226419, LRBA-AS1,
UCP2, C10orf143, ENSG00000269859, ZNF564, CENPA, DIPK1A, NRROS, ENSG00000259084, ENSG00000231933, USP7, LOC388282, ENSG00000259602, RUBCN, FLNA, ENSG00000241362, TEX15, GTF2H1, SLC2A6, AC129510.1, RPS4XP12, PDZD2, ENSG00000183308, NOL6, FRMD6-AS1, ENSG00000235438,
ALDOC, CDKN1B, TBC1D20, GPR19, CCDC88C-DT, SNHG25, CRIP1, TMC5, CCDC42, ENSG00000234323, TSPYL5, BICD1-AS1, RASSF1, BORCS8, XPOT, NPAT, ARHGEF16, MIR4259, EOGT, NBEAP4, ATAD5, USH1G, HTRA2, PRPF40A, RNU1-125P,
AC025580.3, INHA, ENPEP, AC009133.2, RPL11, AGPS, STX5, AC131159.2, MCM3AP-AS1, HMGB1P5, ENSG00000249669, EIF2D, ZNF880, LINC01970, FBXL14, RPL31P46, ZNF181, AC092675.1, LRRC59, TMSB15B, RN7SKP181, ENOSF1, PATL1, CHMP1B, LMF2,
ANKRD20A11P, FAM86KP, NXPE3, NACAD, AC007950.2, ENSG00000234265, RABAC1, CCDC117, RAPGEFL1, ETV6, COMMD3-BMI1, CEP192, ATN1, RANBP6, GPX1, AC090948.2, ABI3BP, XAGE5, PCBP2, HEATR4, SDHAP1, TBCK, AF064860.1, IFT88, RNU6ATAC19P,
ZFPL1, UBE2A, SLC49A4, GDPD1, MGLL, ZNF213-AS1, RSU1P3, REV3L, IL17D, NPY5R, NDUFB8P2, EBNA1BP2, TNFSF15, TMEM165, CPOX, SNORA57, ACTR8, SMPD4BP, ENSG00000249289, ENSG00000264058, AC097639.1, LINC02028, AHI1, ENSG00000228261, BUD31P1,
MRPS28, FBXO28, PARK7, MIR301A, ZNF337-AS1, CEP78, CCDC47, POFUT1, ISL1, NBPF9, IGF1, ENSG00000256073, MAGED2, ENSG00000234332, KIF14, SLC12A5, RB1, AC006058.3, ENSG00000234685, AL122008.1, NRSN1, AL049840.4, CCT4, GPR17, HERPUD2,
ENSG00000242147, ENSG00000226652, ENSG00000254286, ENSG00000280233, AC008147.1, TMEM263-DT, AL391069.1, ZNF22, SLC61A1, AC132219.1, AC020661.4, GPR162, ENSG00000257683, EHBP1L1, ODC1, GCHFR, CRYAB, MCFD2, MIR4432HG, RORA-AS1, ENSG00000214264, ENSG00000227634, CFAP44, MIR5093, HOXD1,
ENSG00000257830, TJP2, CLUH, MIR5588, CCDC158, AP001437.1, FANCG, FCRL5, ENSG00000279713, ZNF768, ENSG00000277112, MIR3929, MNX1, PRIM2, AC124067.4, CRLF3, MAPK1IP1L, CD86, GFAP, LOC124900267, SYPL2, PRRT1, TIAM1, ZNF598, SPATA31B1P,
GABRP, LINC02898, SNORD19, ENSG00000258674, HLX, VPS37D, PUM1, PAWRP1, AC010333.3, PRDM10-DT, SYNGR1, LACTB2-AS1, PTTG1, INO80C, SMARCE1P5, MIR7151, FAXC, TBL2, SAG, PLEKHG3, DNAH3, RNU7-18P, LINC01260, MRPL15, HLCS,
GATA6-AS1, CFAP61, SNTG2, RNU2-8P, RGS20, ZFAND5, ARHGEF3, POM121C, SLC35D2, TSPAN5, ARL6, HIGD1AP13, GRIA4, CANX, ITCH, GIGYF1, RNU6-682P, SOCS4, AC012368.1, CTDSPL, CREB3L1, RPGR, FHAD1, MYO3B-AS1, AC005609.5,
PADI1, PUS10, H2AX, LARP7, LOC102723413, AL135818.2, AL591222.1, ENSG00000269921, SSBP4, SNORD114-22, TOPORS, MMD, LOC100505942, B4GAT1, ENSG00000258826, PITPNM1, HSD3B7, AC021506.1, MIR5700, FYRD1, AP002433.1, KIF12, AL596247.1, ANGPTL6, UNC79,
ENSG00000259378, PCOTH, GYG1, ANG, ENSG00000278513, ENSG00000196096, PPP1R15B, SCARNA1, ENSG00000258665, ENSG00000283143, AC010735.2, GK5, WASHC2A, TSR3, SLC9D1, DIDO1, ENSG00000279212, TSEN15, ENSG00000260404, RPL35AP22, RNU6-1110P, IFT22, ADAMTS7P1, SLC16A1, DAB1,
RPL21P93, AC090791.1, PIGB, ENSG00000243193, OLIG3, TCF7L1, MS4A7, ENSG00000148362, NRN1, MOB1A, ENSG00000233833, LOC101928894, LOC107985532, ENSG00000261575, VPS13B-DT, KDM3A, ENOPH1, MACROD1, GNB1L, GTF2A1, DOK3, AL031985.3, ZNF787, ENSG00000272476, AL683813.1,
ENSG00000271200, AP003123.1, NELFB, ENSG00000231395, ISL1-DT, TP53TG5, LOC101929494, INTS6, TIGIT, MICOS10, IL10RB, AC020978.3, WWTR1-AS1, C11orf68, PPP1R17, AC068196.1, ZNF236-DT, TMPRSS5, ENSG00000254199, PHLDA3, LINC01290, LCN15, TIGD5, WDR62, ATAD2B,
LOC100421658, LILRP2, NCOA2, CFAP58, ENSG00000248766, PDPK1, AC087289.2, PRPF8, MFAP1, RASEF, ENSG00000233235, CCDC34P1, SLC41A1, ST6GAL2, LINC02056, USP12, GPAT3, LOC100287355, TAX1BP1-AS1, LOC100996660, IGFBP6, PHACTR1, ENSG00000270861, JMY, RRM2,
CFAP410, ENSG00000243479, COX10, AC116913.1, ENSG00000196605, ISY1-RAB43, ZNF442, ENSG00000228430, ZNF280A, ENSG00000280129, ADPRH, CRIP2, TRMT10C, CFAP221, AIRIM, AL355974.1, EDC4, UBXN8, AC090922.1, FLACC1, SHC1, AC099811.5, TP53BP1, CTNND2, ZDHHC16,
AL034546.1, TDRKH-AS1, ATP6V1A, KCNK3, ACTA2-AS1, ENSG00000228437, MIR1322, MMP10, ATP6V0E2, WDR44, TSFM, GRPR, RPS3AP9, SPEF1, ENSG00000267059, STX4, AC008734.2, GALNTL5, STK39, MAP1B, AL133167.1, TIGD7, UBE2V1P4, TRGV11, GPR34,
VPS26BP1, ENSG00000260342, N4BP2L2-IT2, FGL2, RNU4-71P, ZNF850, MIR6499, INTS14, ENSG00000232486, RPL36AP47, ZNF575, PTGS2, DAP, RPL31, CHD6, TSHZ2, ARFIP2, PLEKHG5, C3orf86P, MLST8, CNN2, HAUS5-DT, AC124067.1, SRRT, FAM225B,
ZMYM6, FAIM2, CECR2, ENSG00000273734, UNC5B-AS1, ENSG00000217801, F13A1, UBE2V1, CD99L2, VMAC, SNU13, MTND4LP17, ENSG00000231920, SMIM12, PPID, AC092354.1, HMGB3P16, BAMBI, GAL3ST1, ZNF740, AC020922.4, ZNF860, POLM, SNX4, LRRC41,
FNDC3B, ENSG00000281267, CDC37L1, UBQLN1, RABGEF1, KIF19, NKPD1, ACP1, STX19, HUWE1, TRAM1L1, HSPA1B, LYAR, UBE2E1, PNKD, TM4SF1-AS1, CPVL, LEFTY2, SUDS3, NTNG2, NPHS1, TIMM22, CAPN7, SEC22C, FNDC3A,
LOC105378242, NDRG1, ENSG00000270993, AL354726.1, LOC107984195, LOC124903372, SLC2A1-DT, TMEM41B, TM9SF1, LOC124904522, FBXO33, ENSG00000249311, MCF2L2, PANDAR, KDM2A, ENSG00000270876, NUFIP2, AC026688.2, ENSG00000237945, NT5C3B, LONRF2P1, HECW1, HACE1, AC009522.1, CABLES1,
LRRC37A5P, ENSG00000232228, TRBV9, ENSG00000224442, AC072039.2, ENTPD7, EDF1, ENSG00000271918, LINC00877, MIR4522, NSMAF, TBK1, C6orf163, ENSG00000235818, TMEM106A, AC027277.2, LOC105372430, CASC11, LOC124909376, TNFRSF10B, ALDOA, DAZAP2, SRSF6, MICAL3, CCNQ,
AL049874.3, ACOXL, ENSG00000240790, EPHA5, ENSG00000258104, ENSG00000258563, CYP39A1, ENSG00000283057, ZNF160, PRKG1, LANCL1, TRMT10B, CERK, AFAP1-AS1, UFSP2, FRG1CP, ENSG00000229970, GPRC5B, PDZRN4, AC067930.3, RNU6-710P, ENSG00000253072, THAP7-AS1, KIF26B, AL033379.1,
ENSG00000275468, LOC729532, ENSG00000242444, NIT2, DYNC2I2, ENSG00000225797, AF129075.2, ZNF394, VN1R92P, RIOX1, ENSG00000279850, NCOA7-AS1, TTC9C, VCPKMT, AP001469.2, OR2I1, AC008738.2, RNA5SP322, RAP1B, ENSG00000251516, SLBP, ENSG00000223403, TEX48, TSR1, BCORL1,
ASPSCR1, ATP5ME, MTARC2, ARPC5, KCNA10, RAB9B, RN7SL418P, MIR762HG, TDG, MAPKAP1, ENSG00000215447, AC027277.1, EIF1AY, G3BP2, H2AC10P, SETD3, ADARB1, SMARCE1, QNG1, ENSG00000170919, RPLP1P3, AC080078.1, CRLF2, MIR1273H, HRH4,
TMEM256, EPC2, ENSG00000260992, ACAD9, LZTR1, ENSG00000279430, PFN2, HIBCH, CITED1, SSBP3, RPAP3, RN7SKP196, RUNX1T1, MB21D2, LINC01206, POP7, GID4, CROT, DEPTOR, PYHIN1, MIR505, E2F2, ENSG00000240063, PPP5D1P, RNASET2,
GLRX3, RBM4B, ENSG00000234784, RABIF, TMPRSS12, TTYH2, NALCN-AS1, RAB31, AC016027.1, BRAP, TBX6, TESK2, CT66, ATG10, MCUR1, ENSG00000244358, WARS2-AS1, ORAI1, CDK2AP2, EXTL2, NDUFB2, LINC00847, ENSG00000280155, NADK, TPM3P9,
MBL1P, ENSG00000280092, H3C10, SLC25A28, ENSG00000254635, RBPJ, AC084018.2, ENSG00000269811, R3HCC1, AC007278.2, CRAT, DHX29, ASB5, CWC22, AC024267.6, ZNF639, CAPRIN1, ELAPOR1, LINC02130, ARLNC1, AIF1L, ILRUN, HCN3, ADCY9, AKIRIN1,
ALDH7A1P2, NAV2-AS3, PDE6G, RSAD1, GHRHR, SACK1F, RPL13, PFN1, DACT3-AS1, TEAD4, ZNF879, HDAC5, SMIM36, HOXC12, LINC02037, PAWR, KASH5, ENSG00000254699, CDK5, EPHA1, SDHAP2, HMOX1, MCCC1, ENSG00000237540, IFT57,
RNU7-20P, ZNF223, ENSG00000262001, MYB, MT-TC, ENSG00000259500, SERPINB11, TXLNA, ENSG00000278997, RPS21, PYROXD2, GSTM5, DPM1, FAM81A, GAD2, ENSG00000254088, SLC9A3P3, FAM88B, UBTD2, PPFIA2, ECM2, EIF1AXP2, ENSG00000255432, AC110792.2, RNU4-92P,
RPE, ENSG00000260622, ENSG00000235058, AC004241.4, TOM1, HSD17B1P1, PDE2A-AS1, NCAPG2, IL6ST, SMIM26, AC093627.7, BHMT, LOC100533848, MIR4477A, AC091820.2, ENSG00000250692, ZGPAT, YPEL3-DT, NSUN4, LOC105370947, IGDCC4, CCL2, LOC124900559, RNA5SP138, YIPF3,
RXFP4, AC018926.1, CDKN2C, RHBDL1, ENSG00000264040, ENSG00000230910, AC008115.1, RPL23AP79, AL138966.2, KIRREL1, LOC100420019, PRTFDC1, ZNF559-ZNF177, AC100835.1, CACYBP, ENSG00000274293, RNF39, FLT3LG, CELF6, NQO2, ENSG00000248740, ENSG00000257848, ENSG00000235616, AL354892.1, DDX4,
ENSG00000229276, NPL, ENSG00000267581, AL031666.3, WASHC5, FOXN3-AS1, GUCY1B2, CR2, BAG2, NAPB, VAMP7, EPHB3, RPL7AP60, AC105219.2, LINC01629, ENSG00000224850, TXNL4B, CRELD2, ATG2A, MPZ, SPATA17, LINC02003, ANXA13, RNA5SP120, ENSG00000254979,
MSTO1, SDCBP2-AS1, RCBTB2, ENSG00000270664, LINC00664, TMEM186, ZNF211, AL355810.1, LOC101929470, ANKRD39, VPS25, CENATAC, BCAR1, BEST3, TSTD3, AL355802.3, EGFLAM-AS5, GINM1, AC084262.1, GEMIN2, ENSG00000254854, ENSG00000278020, ENSG00000279283, RAP1A, PCK2,
HID1, GATA6, HBD, NFE2L2, PBX1-AS1, GAS2, MPDU1, KCNC3, SUGCT-AS1, RBM7, RNU4-55P, ZAP70, MLLT10, CCDC82, AL136115.2, DLG5, RPL17-C18orf32, ENSG00000260173, ENSG00000230595, SLC35G2, MAT2B, CCDC192, ATG9A, LOC124904546, LINC00240,
CYP4A44P, DCST2, RANBP3L, LINC03125, ENSG00000250767, ENSG00000181135, ENSG00000253341, RAD51D, ENSG00000226441, DNAH17, LOC107986277, GEMIN8, STX18-AS1, MEOX1, PTGR1, EWSR1, PKN1, EIF1, SCAPER, LOC107986178, EPM2A-DT, ZNHIT3, SLC25A38, SAP30L, RREB1,
LINC01523, ENSG00000282988, ZEB1, EFR3A, MAGI2, DDX19A-DT, KLF8, RPL5P22, PLEKHM1, ALCAM, TMEM181, SLC6A19, NHP2, LINC02029, SNRPN, LINC02845, LOC105377543, ENSG00000255267, RPL23AP7, SINHCAF, GADD45A, ZNF341, MIR616, PHOX2A, TES,
PPP6C, ENSG00000231856, ENSG00000275630, ENSG00000280083, TAFAZZIN, LOC124903667, E2F5, ABHD5, ENSG00000279166, LENG8-AS1, AC012306.2, AL672277.1, AL121652.1, FKRP, AC091212.1, PLK3, ARHGAP17, ZNF708, LRP10, ZNF783, RPS6P8, SLC6A6, TUBB4B, HAVCR2, MRGPRX2,
ADAMTS9-AS2, PJA1, OR52P1, LINC00707, THEM6, DYNC1LI2-DT, NCAPH2, ENSG00000279281, LINGO1, ENSG00000234001, SELE, AC016949.1, ENSG00000273184, RPL27A, BKGD, AL450322.1, ENSG00000238048, SEPTIN3, FIBP, ENSG00000272916, BAZ2A, RASGRP4, PIGV, AL356055.1, GOT1,
SYDE1, GPAA1, AVPR1B, MCM9, RC3H2, AC022509.4, ODF1, AC090559.2, CDK11A, TMEM40, PKD1L1, TLR6, RNF168, NHLRC4, RPS10-NUDT3, SPRYD4, COL27A1, MANSC1, AC080013.5, TANC2, AGBL5-AS1, ENSG00000214900, ERBB3, ZNF862, HRK,
AL589745.2, NOL7, PCDHB10, RNU6-826P, LRRC77P, COLQ, LGI4, TCERG1, C1orf159, EIF1AD, ENSG00000256661, RGL4, ENSG00000233040, ZBTB41, RN7SKP30, MAPK3, MPLKIP, AC007563.2, ADAM17, BACE1-AS, IL1RAPL1, AC104389.2, TWSG1, EGR3, MSRB2,
KRT18P15, KRT4, RNU4-18P, KCNIP4, SYCE3, ENSG00000230658, AC005606.1, MT-TT, COBL, RNY4, NKX3-2, AC068308.1, ENSG00000234775, CCDC194, ENSG00000273049, ENSG00000189089, RPP21, RNU4-40P, CALHM4, ENSG00000253125, THAP3, BCCIP, ENSG00000268205, RNA5SP149, H3C13,
CCAR2, ACOT9, KCTD6, ENSG00000257125, KRABD4, DDX54, AASDHPPT, TMPRSS9, EPHA3, SLC39A7, PURG, FBXO25, SLC7A11, AC007250.1, DEK, CCDC70, UBN1, RYR2, AC015813.4, ZNF366, AC083900.1, CDRT4, LOC124900399, ENSG00000269181, AL357127.1,
GALNT16, C2orf69, MIR4300HG, LOC105375875, AC011363.1, ZNF852, SSPN, EPHX2, SNHG11, LINC00682, PI4K2B, ACAA1, DPP4, VRK2, NDUFV2, UBR1, PNMA2, CRISPLD1, ENSG00000279660, H2BC5, SGF29, CIDECP1, RNU6-972P, RN7SL246P, LINC01902,
HMGA2, ENSG00000250118, DPEP2NB, RNU6-1313P, AL365295.1, MUC3A, TRAJ26, AC012291.2, SNHG26, CTDP1-DT, RN7SL791P, RNU1-19P, MYH11, ENSG00000226961, TOR1AIP2, LIG4, AC113418.1, AL049541.1, VAPB, RPL15P20, ENSG00000250159, ENSG00000226942, TRIML1, EPHB6, LINC02401,
METAP1, MT-TI, CAPZB, NAA40, ENSG00000279679, RPS23P3, FTSJ3, AC078880.3, BLTP1, ARSA, ZDHHC2, TTC39A, CFAP36, PLS1P1, EMC8, MTCL2, DPH3, PGF, MIR1203, KCTD20, ENSG00000267598, OVOL2, UBE2W, FN3KRP, FAM227B,
NDUFA12, TMEM132B, UBE2K, RPSAP65, MED24, SEC24AP1, KIF18B, RSRP1, C1orf21, SYNPO, ENSG00000260018, ENSG00000270321, EXTL3-AS1, PMF1-BGLAP, SRP14, SLC13A4, RNASE11-AS1, AK6, MIR6871, TNRC6A, MIATNB, MMP24OS, MYO5C, GRN, USP51,
RPL26P20, KLRG1, LMO1, DDHD1, TRPC6P1, ROM1, ENSG00000266373, SNX2, TAF7, NEDD1, KPNA3, APH1B, H2AC25, ENSG00000216519, AC079834.2, THUMPD2, SAC3D1, PEG10, ARHGEF7, OTUD4, ENSG00000255507, ENSG00000176659, MIR584, ENSG00000260735, CHRDL2,
ENSG00000255581, AL162311.3, GAS6-DT, TBC1D16, GLB1L3, DEGS2, CA12, FBXO4, AC130710.1, TBX21, ACTN3, NEK6, NFATC3, SLC5A6, MIR4500HG, LINC01435, KAT8, PSMC3, FAM86EP, PCP4, ENSG00000263020, LINC01852, ENSG00000229642, MRM1, RAI14,
RAF1, LIN37, ANTXRL, ZNF71, PTGR2, FAM53B-AS1, ENSG00000242850, SSH3, MORC4, RN7SL269P, RPS6P15, PTPN14, NMRAL1, ART4, ENSG00000235988, ENSG00000258101, MIR3646, AL355095.1, LOC100505774, AGPAT2, TLE6, ENSG00000283156, HSPD1, MAPK10, SLC25A36,
HLTF, SLC4A7, ZNF829, LSM7, ENSG00000232044, SCO2, ENSG00000234811, PYGB, GNPNAT1, FIRRE, AC108868.1, MIR3185, TRAV13-1, RBM18, USP34, MYLK3, ENSG00000269307, PEX26, MTND2P33, PRKAR2A-AS1, UROD, MARK2, RBPMS-AS1, SMAD6, RNU6-49P,
ENSG00000258677, GTF2H4, MGME1, LOC105371279, FHL1, IQGAP1, AL022157.1, GTF3C2, ENSG00000245330, DNAH11, MICAL2, TRMT2A, MSRA, WDR74, ARAP1, TMED2, MKKS, SNRNP48, ZBTB16, AC058791.1, ENSG00000205579, LOC100421259, TBX2, SRGN, PAM16,
OPA3, STK36, ENSG00000256311, DHRS4L2, CUL3, PCSK1, PEX10, LBR, MAP2K3, NEURL3, ENSG00000231017, GCNT3, SYCP2, HMGB1P7, VWF, UBE2D4, ENSG00000243584, SAMD8, PRDX6, KICS2, ENSG00000226519, SPHK2, HS1BP3, ALG14, RAB6C-AS1,
SLC25A5, GIMAP1-GIMAP5, DCXR, LINC01989, ENSG00000245526, SNORA63B, SLC9A6, ITPRIPL1, DCLRE1C, RELL2, NFIL3, ENSG00000215380, PCDHGB1, CENPW, CCDC30, EFCAB13, ENSG00000280186, ENSG00000265168, RARS2, LIN9, MRAS, TMEM63B, LDLRAP1, ENSG00000261863, IGFBP3,
PNMA1, C19orf38, MAN2B1, AC068286.1, ENSG00000282897, FOXR1, ENSG00000250672, ENSG00000279939, RNA5SP470, TACC3, ABHD12, ENSG00000227854, WFDC3, CACTIN-AS1, SRSF2P1, CDH23, HESX1, MIR302CHG, SLC35F2, SPRY4, CARS1, CCT6P1, NDUFA9, RABGAP1L, NGRNP4,
GATD1, GUCY1A2, ENSG00000271099, HEATR5A-DT, GNG3, ENSG00000272980, AC099518.6, AKAP2, SHCBP1, LRRC2-AS1, PPM1D, ENSG00000279809, UFM1, ENSG00000279048, CKLF, ENSG00000228146, DNAJC16, AL109945.1, RCC2-AS1, TFPI, RNU6ATAC, ENSG00000253421, ASB15, NT5DC2, ENSG00000244490,
PDSS1, TCF3, LINC02889, PLEKHJ1, ENSG00000260943, CYP19A1, AC010969.1, PTP4A3, OAS2, AC004233.2, LETM2, ENSG00000279983, PHYKPL, ST7-AS1, AP006565.1, TMEM39B, CBLL1, COX16, KLF6, LINC02511, LINC01898, ENSG00000243280, ENSG00000253460, ENSG00000272086, AC109322.1,
AC090425.3, ZKSCAN7P1, AC013480.1, PIK3CD-AS2, MID1, ENSG00000234967, CENPU, BACE2, ABCA11P, ZNF99, IBTK, CD1A, ENSG00000254929, AL138731.1, AC104389.5, ENSG00000203706, GAB2, MIR6715A, LINC02443, TKT, ENSG00000240935, ZNF525, MTATP6P15, CYP4V2, MPP1,
ENSG00000255254, GPC1-AS1, ENSG00000258741, USP37, ALS2, VPS45, LINC03017, ENSG00000224407, PABPC4L, PIGG, NTN4, LOC100419859, MDN1, LRRC4C, CTSA, KHDC1-AS1, MIR4503, ALOX5, AL390294.1, COX7B2, ZNF785, ENSG00000233259, AMOT, GTF2E2, RNASEH1,
ENSG00000228236, LOC100128079, SPRED2, IRAG2, PRKD2, NME8, ENSG00000233352, SLC2A12, NCOA7, OGFOD2, UNC93B1, GNAI1, TFEB, ENSG00000273155, MEIOC, PDE7A, ENSG00000163602, ENSG00000225447, LINC00426, RNU4-67P, ALG13, ENSG00000274855, MOV10L1, LINC01637, NEDD9,
SLCO2A1, AP001381.1, BCL9, DNAJC9-AS1, PSMG3, RNU6-652P, LOC101928596, FRMD4B, APOM, AC068295.1, LINC01686, SNPH, KNCN, ENSG00000228415, MPC2, AC108449.2, ENSG00000238018, IL6, AF111169.3, ENSG00000230280, ALG11, LINC01111, TNS4, PDSS2, SUN2,
RILP, EPHA1-AS1, FYCO1, LINC01944, IQSEC2, CFL1P1, MIR3591, GLTC1, TCF25, NEURL1-AS1, COPB2, ENSG00000269549, GBP1, ALMS1, AL137078.2, UBE2H, HAP1, STEAP3, COQ9, GSTO3P, ENSG00000253455, DCBLD1, MALL, AC011257.1, CLEC16A,
GAS2L3, BMPR2, AL136115.1, AC254629.1, GFI1, ENSG00000253173, GPR183, AC097358.2, LOC124902769, ENSG00000226389, AC008703.1, NHSL2, MYCBP2, ENSG00000167807, CEP112, CCNB2, DROSHA, ENSG00000276535, AL450003.1, PICALM, ENSG00000236527, LOC124903398, PDZD9, TPRA1, AC135782.3,
AP005273.1, GCNT2P1, AKR1B15, BAG1, SAXO2, HYAL3, KHSRP, ICAM1, ATP10D, SMYD3-AS1, TSLIG3B, FAM168A, LOC124900476, MEGF8, LINC02410, SEPTIN9, ENSG00000258620, STXBP5-AS1, FAM133GP, SHE, HSPA6, ENSG00000236107, ENSG00000280375, USP27X, ENSG00000271018,
AC009495.3, METAP1D, PKIG, ENSG00000271484, MCAT, LCOR, ENSG00000278400, HENMT1, CHIA, RAPGEF1, ENDOU, ENSG00000254246, PREX1, PXN, RPL7AP56, LOC124900322, ENSG00000275971, PPEF1-AS1, LAMA5-AS1, EMCN, AC131009.2, LINC03040, ENSG00000266101, ATXN2-AS, BTK,
VDAC1P13, YTHDF1, DYNC2H1, AC022211.3, MYCT1, FNDC1-IT1, ENSG00000235494, CD52, B3GNT4, MPHOSPH8, FAM21EP, SNORD15B, MAP2K5, GGCT, LZTS3, RIPK4, RAVER2, PRR14L, KIAA2013, UGT2B11, LINC01846, ENSG00000181355, AC007390.2, AC073323.1, RPL7P25,
B3GNT5, AMFR, LOC105373643, AL358335.2, ATPAF1, ENSG00000202512, COASY, DHX34, UBR2, COLCA1, SRSF11, BBS7, AC064805.1, RB1-DT, AL049612.1, BCL7A, ENSG00000230021, ACTL6A, AC113192.3, ENSG00000266575, CENPBD1P, HFE, AC211433.2, BEND3, LIX1L,
ENSG00000235532, APOBEC3H, ZNF573, LRIG3-DT, TAF12, GTPBP4, PDCL3, B3GLCT, DCUN1D3, ACVR2B, SLC4A8, EAPP, AC018926.2, TMED7-TICAM2, PSMG2, ENSG00000279306, ENSG00000283352, ENSG00000271040, METTL3, NDC80, CORO2A, BTBD2, AC105094.1, PLAAT2, LINC01843,
MACC1, POLR1F, EME1, AL360268.2, MBTD1, WDR37, TEKT2, LRRC51, AIMP1, AC093904.4, EEFSEC, METAP2, FAM149DP, CBY2, UBAC2-AS1, IGHV1-3, AADACP1, PRKCSH, MORF4L2, ENSG00000177337, SOD2, FBXO48, ZNF426-DT, GLIS2, CYBC1,
SNTA1, TMEM156, LOC100130602, RNF4, RHOH, ASNSD1, BACH2, FSBP, MIR4737, ATP5PD, ENSG00000229386, ZPR1, ENSG00000227543, BEGAIN, AC108136.1, AC099508.2, ENSG00000146147, GSTM2, AL035701.1, ROCK1P1, ENSG00000253919, ENSG00000260910, UBC, LOC124900551, ZEB1-AS1,
STARD6, CD37, LINC02851, LUC7L2, NPY, ENSG00000230024, ENSG00000213157, LINC02150, TRAV30, ENSG00000256742, AC004492.1, ENSG00000252409, RBBP4, RNF111, TM4SF4, AL160408.4, LOC105371856, AC239800.2, STK11, ENSG00000230046, IARS1, TAP1, FLT3, ENSG00000278388, C4orf46,
ENSG00000229228, NUDT13, SNORA14B, SUMO2P13, RPS9, ENSG00000278954, LOC124900430, TIPRL, AHSP, ENSG00000266906, TMEM106B, DNAJA1, TUBAP14, ENSG00000283043, RIMS2, VCAM1, IL1RN, CHD7, C20orf203, ENSG00000213137, ENSG00000204072, IRF6, ENSG00000227087, CNOT8, AC068722.2,
MIR4675, ANAPC2, PRSS56, PCDHGA7, ENSG00000227671, CYTH4, CCDC106, SMTN, PIK3C2B, ENSG00000258352, LINC01508, LDB2, PRELID1P7, RNMT, ENSG00000246560, RHBDD2, LINC03063, ENSG00000235550, SFTA1P, SLC3A2, SLC15A2, HIP1R, MIR4756, FLI1, KYNU,
ENSG00000229492, ENSG00000187534, RN7SKP68, TRAPPC3, CYP46A1, MAFK, IGHV4-34, PPA1, KDELR1, RPS16P1, ZMYM2, CHAF1A, STON1, ENSG00000186076, RMI1, LINC00662, ENSG00000232111, ENSG00000203709, ELL, ENSG00000272693, RPL36P1, H2AC13, ENSG00000226435, STAU1, DPY19L2,
SYNGR4, RCOR2, POLR1A, MRPS2, CTBP1-AS, ENSG00000254333, ENSG00000282381, TAF1A-AS1, LINC01551, ARMH4, WASHC2C, ENSG00000228098, AC025437.5, ENSG00000259053, FHIP1B, ZFYVE9, H2BC14, BAZ2B, PIGC, ENSG00000283549, STMP1, LOC105371773, WWC2, SNORA21B, RNU6-620P,
RC3H1-DT, NCOR1, TPMT, MCM3, HLA-DRB6, RPS17, CHRNA3, ENSG00000186369, ENSG00000229331, AL442128.2, ATG3, NOL11, ENSG00000119812, COL12A1, AC090409.1, INIP, ENSG00000223485, LOC101928782, BRSK1, HES1, ZNF491, ZNF239, LGALS12, SNORD49A, KRT80,
AL442163.1, EGFLAM-AS4, ARHGAP10, STMN2, CCR5AS, NDFIP2-AS1, ARMC8, RNU6-771P, ENSG00000261431, SNRNP40, ENSG00000172014, RNA5SP71, NEK10, PTPN23-DT, LLPH, ASS1P12, NINJ1, AC009468.2, BLOC1S1, ENSG00000237054, ENSG00000280151, SNORA64, ENSG00000279988, CDKL4, LOC124904695,
MYH14, LINC02225, HIVEP1, GABARAPL1, ZFP36L2, STK38, AC008669.1, RPL30, CFDP1, RDH12, ENSG00000224555, ILRUN-AS1, RNVU1-31, FBXL13, SAYSD1, SRARP, ENSG00000228238, ATXN2, ALKBH4, CSRNP1, PHF23, BCL6B, SPATS1, HOTAIR, RBBP6,
SLC46A2, MIR1972-1, PHKG2, CEP128, TAS1R1, ADGRA2, ENSG00000229291, ADAM33, ENSG00000213871, PFDN4, ENSG00000230138, INTS13, EIF3A, ENSG00000258924, ZNF749, LOC105377858, RASSF2, MTCH2, CYP2B7P, BCR, C1orf56, MIR3678, MBIP, SLC16A10, ENSG00000283485
